# erythrocyte homeostasis

Organism: Sus scrofa
Source: Gene Ontology annotations
Aspect: biological process
Evidence codes: IEA electronic annotation; ISS sequence or structural similarity

Any process of regulating the production and elimination of erythrocytes within an organism.

Genes annotated directly (1):
- HMOX1 (heme oxygenase 1): involved in, IEA; ISS

Further genes annotated to more specific terms (52):
A0A287BS91 ABCB10 AHSP ALAS2 ATP5IF1 CASP3 CDIN1 CEBPG DMTN DYRK3 EPO F1RII5 FLVCR1 GATA1 HBA HBB HBE1 HBM HBQ1 HBZ HCLS1 HSPA9 IKZF1 JAK2 KCNQ1
KIT KMT2E LOC110259958 LYAR MED1 MFHAS1 MIMS2 MPIG6B NEMP1 P02009 P04246 PLEK2 RACGAP1 RCOR1 RPS14 SELENOW SH2B3 SLC1A5 SLC25A38 SLC25A5 SMIM1 TAL1 TENT4B TSPO2 UFL1
ZBTB7A ZFPM1

Identifier: GO:0034101
Synonyms: RBC homeostasis; red blood cell homeostasis
Parent terms: is a myeloid cell homeostasis
Child terms with annotated genes: erythrocyte differentiation (52)
